Organism: Homo sapiens
Source: Human Phenotype Ontology gene annotations

Genes with this phenotype in their diseases (16):
- CCND1 (cyclin D1): Von Hippel-Lindau disease (ORPHA:892, frequent); von Hippel-Lindau disease (OMIM:193300)
- DLST (dihydrolipoamide S-succinyltransferase): Hereditary pheochromocytoma-paraganglioma (ORPHA:29072, occasional)
- FH (fumarate hydratase): Hereditary pheochromocytoma-paraganglioma (ORPHA:29072, occasional)
- KIF1B (kinesin family member 1B): Hereditary pheochromocytoma-paraganglioma (ORPHA:29072, occasional)
- MAX (MYC associated transcriptional regulator X): Hereditary pheochromocytoma-paraganglioma (ORPHA:29072, occasional)
- MDH2 (malate dehydrogenase 2): Hereditary pheochromocytoma-paraganglioma (ORPHA:29072, occasional)
- NF1 (neurofibromin 1): Hereditary pheochromocytoma-paraganglioma (ORPHA:29072, occasional)
- RET (ret proto-oncogene): Hereditary pheochromocytoma-paraganglioma (ORPHA:29072, occasional)
- SDHA (succinate dehydrogenase complex flavoprotein subunit A): Hereditary pheochromocytoma-paraganglioma (ORPHA:29072, occasional)
- SDHAF2 (succinate dehydrogenase complex assembly factor 2): Hereditary pheochromocytoma-paraganglioma (ORPHA:29072, occasional)
- SDHB (succinate dehydrogenase complex iron sulfur subunit B): Hereditary pheochromocytoma-paraganglioma (ORPHA:29072, occasional)
- SDHC (succinate dehydrogenase complex subunit C): Hereditary pheochromocytoma-paraganglioma (ORPHA:29072, occasional)
- SDHD (succinate dehydrogenase complex subunit D): Hereditary pheochromocytoma-paraganglioma (ORPHA:29072, occasional)
- SLC25A11 (solute carrier family 25 member 11): Hereditary pheochromocytoma-paraganglioma (ORPHA:29072, occasional)
- TMEM127 (transmembrane protein 127): Hereditary pheochromocytoma-paraganglioma (ORPHA:29072, occasional)
- VHL (von Hippel-Lindau tumor suppressor): Von Hippel-Lindau disease (ORPHA:892, frequent); Hereditary pheochromocytoma-paraganglioma (ORPHA:29072, occasional); von Hippel-Lindau disease (OMIM:193300)

Phenotype: Retinal capillary hemangioma
A benign vascular tumor of the retina without any neoplastic characteristics.
Identifier: HP:0009711
Parent terms: is a Hemangioma; is a Retinal hamartoma; is a Hemangioblastoma
